cellular response to testosterone stimulus
Mus musculus, miEAA, miRPathDB GO Biological process mature

microRNAs (8):
mmu-miR-151-3p mmu-miR-1a-3p mmu-miR-206-3p mmu-miR-378b mmu-miR-463-3p mmu-miR-503-5p mmu-miR-664-3p mmu-miR-677-5p
